Organism: Homo sapiens
Source: Enrichr library Rummagene signatures
Set type: gene sets mined from supplementary tables of open-access papers
Resource: https://rummagene.com/

Labelled down (40):
- OGN (osteoglycin)
- ERP44 (endoplasmic reticulum protein 44)
- AUTS2 (activator of transcription and developmental regulator AUTS2)
- KDM4C (lysine demethylase 4C)
- MSANTD3-TMEFF1 (MSANTD3-TMEFF1 readthrough)
- SH3GL2 (SH3 domain containing GRB2 like 2, endophilin A1)
- NUP133 (nucleoporin 133)
- ACAP2 (ArfGAP with coiled-coil, ankyrin repeat and PH domains 2)
- RTN3 (reticulon 3)
- GREB1L (GREB1 like retinoic acid receptor coactivator)
- ZNF880 (zinc finger protein 880)
- RASL10B (RAS like family 10 member B)
- ENAH (ENAH actin regulator)
- SMAD9 (SMAD family member 9)
- ARMC8 (armadillo repeat containing 8)
- MSI1 (musashi RNA binding protein 1)
- TMEFF1 (transmembrane protein with EGF like and two follistatin like domains 1)
- TBC1D24 (TBC1 domain family member 24)
- STARD7 (StAR related lipid transfer domain containing 7)
- MSI2 (musashi RNA binding protein 2)
- MRPS14 (mitochondrial ribosomal protein S14)
- SEC63 (SEC63 protein translocation regulator)
- TTC28 (tetratricopeptide repeat domain 28)
- ATPAF1 (ATP synthase mitochondrial F1 complex assembly factor 1)
- PARP1 (poly(ADP-ribose) polymerase 1)
- ZNF672 (zinc finger protein 672)
- HNRNPU (heterogeneous nuclear ribonucleoprotein U)
- CCSAP (centriole, cilia and spindle associated protein)
- HTATSF1 (HIV-1 Tat specific factor 1)
- ID4 (inhibitor of DNA binding 4)
- MIB1 (MIB E3 ubiquitin protein ligase 1)
- CEP57L1 (centrosomal protein 57 like 1)
- ITSN1 (intersectin 1)
- COQ7 (coenzyme Q7, hydroxylase)
- PIAS1 (protein inhibitor of activated STAT 1)
- CELSR2 (cadherin EGF LAG seven-pass G-type receptor 2)
- DRD4 (dopamine receptor D4)
- SUGP1 (SURP and G-patch domain containing 1)
- ABCC5 (ATP binding cassette subfamily C member 5)
- ZNF292 (zinc finger protein 292)

Set: PMC2911390-1755-8794-3-26-S3.XLS-Sheet1-RAS Signature DOWN
Study: PMC2911390
